# hereditary pyropoikilocytosis

Organism: Homo sapiens
Source: Alliance of Genome Resources disease annotations
Evidence codes: IAGP association of genotype and phenotype

A hemolytic anemia characterized by microspherocytosis, poikilocytosis, and an unusual thermal sensitivity of red cells that has material basis in mutation in the alpha-spectrin or the beta-spectrin gene.

Associated genes (1):
- SPTA1 (spectrin alpha, erythrocytic 1): implicated, IAGP

Identifier: DOID:0061026
Synonyms: HPP
Parent terms: is a autosomal recessive disease; is a hereditary elliptocytosis
